Organism: Homo sapiens
Source: miEAA, GO Annotations mature

microRNAs (1):
hsa-miR-23a-3p

microRNA set: regulation of sprouting angiogenesis (GO:1903670)
